# GOBP_ANDROGEN_CATABOLIC_PROCESS

Organism: Mus musculus
Source: MSigDB 2026.2.Mm, GO biological process

androgen catabolic process

Members (5):
- Akr1c14 (aldo-keto reductase family 1, member C14)
- Cyp19a1 (cytochrome P450, family 19, subfamily a, polypeptide 1)
- Hsd17b11 (hydroxysteroid (17-beta) dehydrogenase 11)
- Spp1 (secreted phosphoprotein 1)
- Srd5a1 (steroid 5 alpha-reductase 1)

Exact source: GO:0006710
